GO term: 3-oxoacyl-[acyl-carrier-protein] reductase (NADPH) activity
Species: Macaca mulatta
Database: Gene Ontology annotations
Description: Catalysis of the reaction: (3R)-3-hydroxyacyl-[acyl-carrier protein] + NADP+ = 3-oxoacyl-[acyl-carrier protein] + NADPH + H+.
Identifier: GO:0004316
Synonyms: 3-oxoacyl-[acyl-carrier protein] reductase activity; 3-oxoacyl-ACP reductase activity
Parent terms: is a oxidoreductase activity, acting on the CH-OH group of donors, NAD or NADP as acceptor
Aspect: molecular function
Evidence codes: IEA electronic annotation

Genes annotated directly (2):
- CBR4 (carbonyl reductase 4): enables, IEA
- FASN (fatty acid synthase): enables, IEA
